GO term: dynactin complex
Species: Danio rerio
Database: Gene Ontology annotations
Description: A 20S multiprotein assembly of total mass about 1.2 MDa that activates dynein-based activity in vivo. A large structural component of the complex is an actin-like 40 nm filament composed of actin-related protein, to which other components attach.
Identifier: GO:0005869
Parent terms: is a microtubule associated complex; part of actin cytoskeleton
Aspect: cellular component
Evidence codes: IBA biological aspect of ancestor; IEA electronic annotation

Genes annotated directly (3):
- dctn2 (dynactin subunit 2): part of, IEA; IBA
- dctn4 (dynactin 4): part of, IEA
- dctn6 (dynactin subunit 6): part of, IEA; IBA
